# right lung development

Organism: Mus musculus
Source: Gene Ontology annotations
Aspect: biological process
Evidence codes: IMP mutant phenotype

The biological process whose specific outcome is the progression of a right lung from an initial condition to its mature state. This process begins with the formation of the right lung and ends with the mature structure. The right lung is the lung which is on the right side of the anterior posterior axis looking from a dorsal to ventral aspect.

Genes annotated directly (1):
- Shh (sonic hedgehog signaling molecule): acts upstream of or within, IMP (results in development of right lung) PMID:10500184

Further genes annotated to more specific terms (1):
Foxf1

Identifier: GO:0060458
Synonyms: right pulmonary development
Parent terms: is a lung development
Child terms with annotated genes: right lung morphogenesis (1)
